# 16280042-GeneList

Organism: Homo sapiens
Source: Harmonizome dataset GeneSigDB Published Gene Signatures
Set type: PubMedID
Association: gene-PubMedID associations by PubMedID of publication reporting gene signature
Measurement: association by data aggregation

Genes (51):
DNM1, SCN7A, MKI67, PCLAF, CDK1, H2BC10, PRC1, MFAP4, RRM2, RHOJ, ZNF367, H2AZ1, XPO5, FCER1A, CCN3, PDGFD, TIMM17A, IGDCC4, GINS2, UHRF1, RUNX1T1, FLRT2, STXBP1, CEP55, COL14A1,
ZCCHC24, ASPM, FXYD1, UBE2T, SLIT2, ESPL1, BUB1B, HOXA5, TOP2A, FAM43A, KIF20A, IGF1, CENPF, CENPU, NUSAP1, CDKN1C, SETBP1, ANLN, CLDN7, LHFPL6, CDC20, MRPS12, DTL, SPARCL1, ADGRG1,
PTN

Study: PMID:16280042
Link: http://genesigdb.org/genesigdb/signaturedetail.jsp?signatureId=16280042-GeneList
